Organism: Xenopus tropicalis
Source: Gene Ontology annotations
Aspect: biological process
Evidence codes: IBA biological aspect of ancestor; IEA electronic annotation; ISS sequence or structural similarity

Genes annotated directly (4):
- gdf5 (growth differentiation factor 5): acts upstream of or within, IEA | involved in, IBA
- loxl2 (lysyl oxidase like 2): acts upstream of or within, ISS
- sox6 (SRY-box 6): involved in, IBA
- sox9 (SRY-box 9): involved in, IBA

GO term: positive regulation of chondrocyte differentiation
Any process that activates or increases the frequency, rate or extent of chondrocyte differentiation.
Identifier: GO:0032332
Synonyms: up regulation of chondrocyte differentiation; up-regulation of chondrocyte differentiation; upregulation of chondrocyte differentiation
Parent terms: is a regulation of chondrocyte differentiation; is a positive regulation of cell differentiation; is a positive regulation of cartilage development
Regulates: positively regulates chondrocyte differentiation
